Structure: ABplppappa
Species: Caenorhabditis elegans
Database: WormBase anatomy annotations
Description: embryonic cell
Identifier: WBbt:0006140
Parent terms: is a embryonic cell

Genes expressed here (4):
- elt-6 (Transcription factor elt-6): WBPaper00004833
- ten-1 (EGF-like domain-containing protein;Teneurin-1;Tox-GHH domain-containing protein): WBPaper00025239
- hcp-3 (Histone H3-like centromeric protein hcp-3): uncertain, WBPaper00005281
- egl-18 (Putative transcription factor egl-18): WBPaper00004833

Genes expressed here: WBPaper00040986 (4):
myrf-2, pros-1, zip-8, ceh-41
